Organism: Schizosaccharomyces pombe
Source: PomBase single-locus phenotype annotations

Genes whose perturbation gives this phenotype (5):
- atg1 (autophagy serine/threonine protein kinase Atg1): atg1delta (deletion, Western blot assay) PMID:25803873
- atg6 (beclin family protein): atg6delta (deletion, Western blot assay) PMID:25803873
- atg8 (autophagy-associated protein Atg8): atg8delta (deletion, Western blot assay) PMID:25803873; atg8delta (deletion, Western blot assay) PMID:37553386
- atg9 (autophagy-associated protein Atg9): atg9delta (deletion, Western blot assay) PMID:25803873
- hva22 (ER membrane organization protein, HVA22/TB2/DP1 family protein): hva22delta (deletion, Western blot assay) PMID:37553386

Phenotype: decreased protein processing during nitrogen starvation
A cellular metabolism phenotype in which the observed occurrence of protein processing is decreased when the cell is subject to nitrogen starvation.
Identifier: FYPO:0006376
Synonyms: decreased protein maturation by peptide bond cleavage during nitrogen starvation; decreased protein maturation by peptide bond hydrolysis during nitrogen starvation; decreased protein processing during nitrogen depletion; decreased protein processing during nitrogen deprivation; reduced protein processing during nitrogen starvation
Parent terms: is a abnormal protein processing
